# SCMH1 (Scm polycomb group protein homolog 1)

Organism: Homo sapiens
Source: ChEA3 tissue library, endocrine glands
Content: genes co-expressed with the factor in samples of this tissue

Co-expressed genes (300):
FBXO2 CLTB CHGA TRIM8 RAB11FIP3 RNF213 WDTC1 PTPN23 PNPLA6 CLSTN3 UPF1 PACS1 RAB17 SLC12A4 CADM4 ZNF664 TTC22 TNIP1 GRIK5 LGI2 YPEL2 MAP7 KIF13B LYNX1 ETS2
SYK POPDC2 EMILIN2 ARHGEF37 ATP2C1 SHTN1 RAB19 ATP1A1 PLA2G3 DCTN1 SERINC2 TEAD3 ACO2 ESRRG SLC29A2 IL4R EFCAB14 ACTN4 PARD3B KCNJ16 LAMB2 EEIG1 RP11-1223D19.5 BCL2L2 PDE4A
SEPTIN5 RASAL1 CHDH NCKIPSD PEX5 GAD1 HSPB8 PTMS ACTR1B SYCP2L MCC RAB11FIP5 COQ8B MAGEE1 GADD45A ITGB6 PTHLH SOWAHB LMTK3 FBLN1 SLC4A2 DSG2 BSPRY SREBF2 HSFX1
MAPRE3 N4BP3 PAX9 ZC3H7B VMO1 TCN1 CCAR2 HTR1F KIF1C ATP13A2 SLAIN1 MEGF8 DAXX SLC4A3 NHSL3 PRSS22 IPMK HMGXB3 ARF3 TRIM47 ATP13A1 FOXL2 SIGLEC5 DIRAS1 FLRT3
GAK CBX6 DENND1C KLHDC7B SPTBN4 CLIC6 HCG4P3 CENPS GBP3 PDLIM1 EZR SV2A FLOT1 THSD7A DDR1 B4GALNT3 TRPV6 CAPN2 ATP1B1 MINK1 TMEM129 CISD1 CCDC184 RALB PGM1
DDRGK1 AP1B1 PITPNM2 AHCYL1 PDGFB ZMYND15 RCAN1 TAF6 RAI1 ITGAV TAB1 PRRC2B LRP10 FILIP1L BCAR1 CNNM3 ZER1 CMTR1 SEPTIN9 NINL LRRC61 NUCB1 MAFB NCF2 CBLC
CCK RAB15 SH3BP5L PCDHA13 SLC12A7 TMTC1 SLC7A8 LMTK1 GLTPD2 CSNK1G2 COBL ZBTB22 YPEL5 HOOK1 FBXW4 PAX1 MFN2 RTKN OTUD1 TAOK2 TJP2 CRIM1 MIR1199 PVALB KIF26B
SLC31A2 RHOQ CCDC74B GBP2 CA11 CRB3 TMEM61 NDRG1 ESPN DMTN MYO5A IKBKGP1 PRLR CDIPT CCDC92 CYP1A1 RAB5B RAB6C MAF KANSL1L NFIC COL6A6 NUAK1 GNB1 RAP1GAP2
BSDC1 CAB39L RCBTB1 EFNB3 PALLD EXOC7 TEAD2 MBOAT7 ANO6 MRTFA OLFM2 CH17-140K24.5 CDC50A CAPN10 KCNJ13 ZBTB4 PRKCG GATA3 PIP5K1C OTUD7A TSSK5P TNFSF10 BP-2171C21.4 CHD3 SAMD14
RPS15AP36 TMCO4 SLC39A6 CYP39A1 TAPBP SYNPO GCM2 CXCL12 CFB MAPK13 ANKRD52 PLEKHG6 TLE5 AC006994.3 FIZ1 SPINT1 TMEM131 PIEZO1 SHB KRTCAP3 BMP5 ITM2C SLC25A23 PPFIA3 NDST2
PARP1 CENPB KLF17P2 TOM1 TNK1 PRR36 HK1 EPB41L3 KRABD3 S100A11 CCDC9 RRM2B WBP2 PPP1R12C MYH9 PRRC2A FLII CDH23 CLEC2L MAN2A2 TNIP2 AC112229.1 GREM2 EYA2 TBC1D1
CITED2 SNAP25 CYB561 PIGQ PI4KA NPPB CTC-559E9.9 RABEP2 INTS1 ARSA CDC42BPB NECTIN2 SCAMP5 FBRS SIPA1L1 SLC35F6 RELL2 TCEAL2 DHX40 KTN1 FAM171A1 SH3GLB2 IPO8 ATP6AP2 ATP10D
